Gene set: PMC7430912-12864 2020 6954 MOESM7 ESM.xlsx-GENES NOT FOUND-Unnamed 1 NR4A2
Species: Homo sapiens
Database: Enrichr library Rummagene transcription factors
Study: PMC7430912
Set type: gene sets mined from supplementary tables of open-access papers
Resource: https://rummagene.com/

Genes (11):
AKT3 G6PC2 TNFRSF1B IRS4 STAT3 RXRB MAPK9 AGRP MAPK10 CPT1C LEPR
